# FOXJ2 (forkhead box J2)

Organism: Homo sapiens
Source: ChEA3 tissue library, lung
Content: genes co-expressed with the factor in samples of this tissue

Co-expressed genes (300):
ITPKB, SF3A1, MAP1S, SIK3, RNF38, FOXO1, SIAH2, GNA13, STAT5B, CCSER2, HABP4, LRRC8C, HECA, FBXL14, SMAP2, RNF10, CRKL, MARCHF8, SP2, MKRN1, CSGALNACT2, PHF1, RELA, GTPBP1, PTGER4,
MSL2, ELL, PPTC7, PPP1R16B, TGFB1, MECP2, ZFP36L2, CNNM3, PDE4A, KLHL21, CDC42SE2, USP12, PBX4, NCK2, STAT5A, ADORA2A, MAP3K3, NFATC2, RP11-887P2.3, GATA3, WBP11, IP6K1, RASSF5, PLCL2, TAF3,
PRR14, EHD1, ZHX2, RORA, TNFRSF1B, CYTH1, DEDD2, ZNF384, ZC3HAV1, WIPF1, FAM222B, FYN, ZYX, TNIP2, ELF1, TRAPPC10, RASGRP1, RAB8B, ZFYVE1, BRD1, NSMCE3, TPP1, CYB561D1, ALKBH5, PUM1,
PHC1P1, DND1P1, PRDM1, HERPUD2, ORAI1, STK10, CD40LG, SMNDC1, NR1D2, NLRP6, MAP2K3, ELMO2, HDAC5, CD28, TBC1D25, MAPK14, RAPGEF1, ABHD17A, BATF, PIK3R1, RP11-61L23.2, WASF2, PPP2R5B, CREBRF, CYTIP,
SPOCK2, ITPRIPL1, FGFR1OP2, PNRC1, PIM1, BCORL1, MEF2D, MADD, RNPEPL1, AC125232.1, ZDHHC18, NCOA1, PANK4, DUSP8P5, OPTN, FGF9, CORO7, ZNF394, NIBAN1, GABARAPL1, MSN, SYTL3, JAK1, BMAL1, CCND3,
FLI1, TESK2, NFATC1, KCNA3, RHBDD2, DNAJB1, GRB2, SMARCA2, NOD2, NDEL1, STIM1, G3BP2, FOXO4, PPP3CC, CDR2, ZNF296, RBM33, PHF20, CBX7, LCP1, UBQLN2, IL12RB2, IKZF1, PIK3IP1, RELB,
DOK2, LUC7L2, CTLA4, PRKCH, FAM107B, ZNF25, SRRM1, ARF1, CERK, HLA-E, RUNX3, SPATA2L, FNBP1, SESN1, SNAI3, NR3C1, STK40, TERF2IP, DENND1C, CGAS, GMIP, JADE2, BTN2A1, DUSP8, PLEKHO2,
IDS, RAP1A, TGFBR3, CDC14A, RNF166, RIN3, TLE4, PIK3R5, ARHGEF3, FBXO42, BRD4, PCIF1, PRKCB, KLF3, GPR137B, PREX1, SLC7A5P1, GGA2, UBC, SLC44A2, ZBTB7A, CHST7, TSC22D3, ST3GAL1, ATG9A,
FGD3, DIAPH1, HSPA6, ELF4, TBX21, SYNJ1, LINC02694, RSBN1, DUSP10, ATF2, MAPRE2, TRAJ37, USP36, TICAM1, IQSEC1, FAM117A, BICRAL, PCGF5, HNRNPLL, NFKB1, KLF6, CHST11, KMT2E, SMAD7, ARID5A,
ZCCHC2, MOB3C, FCHO1, SRCAP, HSPA1A, BTN3A1, USP20, ZC3H3, PITPNC1, FBXO7, KLF11, MVB12B, CD5, ZRSR2, LSM14A, ZNRF2, CDKN1B, FRMD4B, STX11, ABTB1, ADIPOR1, GNAI2, B3GNT2, RALBP1, CDKN2D,
RETREG3, GNL1, KLHL28, TAP1, BTG1, DCAF5, SLC2A3, JUNB, CCDC93, TPRG1L, ZXDC, ZC3H7A, MGAT1, TRAJ9, SUN2, ZER1, SRSF4, RASSF1, PXN, CD6, INPP5D, PRPF38B, TPM3, HBP1, IQGAP2,
AGTPBP1, ANO6, HNRNPH3, DCAF1, SPRYD3, PPP1R18, LPAR2, CTD-2290C23.2, FAM53B, GRK2, CASS4, GRK6, TLN1, CREM, ZBTB2, RHOH, R3HDM4, FRAT1, XKR8, NR4A2, YPEL2, EFCAB14, ZNF497, NFIL3, PGS1
